action potential initiation
Homo sapiens, Gene Ontology annotations

The initiating cycle of an action potential. In vertebrate neurons this typically occurs at an axon hillock. Not all initiated axon potentials propagate.

Identifier: GO:0099610
Synonyms: action potential firing; action potential triggering
Parent terms: is a action potential
Aspect: biological process
Evidence codes: IEA electronic annotation

Genes annotated directly (1):
- SCN11A (sodium voltage-gated channel alpha subunit 11): involved in, IEA
